Set: cdyl
Species: Homo sapiens
Database: Harmonizome dataset GeneRIF Biological Term Annotations
Description: chromodomain protein, Y-like. Chromodomain Y is a primate-specific Y-chromosomal gene family expressed exclusively in the testis and implicated in infertility. Although the Y-linked genes are testis-specific, this autosomal gene is ubiquitously expressed. The Y-linked genes arose by retrotransposition of an mRNA from this gene, followed by amplification of the retroposed gene. Proteins encoded by this gene superfamily possess a chromodomain, a motif implicated in chromatin binding and gene suppression, and a catalytic domain believed to be involved in histone acetylation. Multiple proteins are encoded by transcript variants of this gene. [provided by RefSeq, Jul 2008] (NCBI Entrez Gene Database, 9425)
Set type: biological term
Association: gene-biological term associations from literature-supported statements describing functions of genes
Measurement: association by literature curation

Genes (5):
- CBX2 (chromobox 2)
- CDYL (chromodomain Y like)
- EHMT2 (euchromatic histone lysine methyltransferase 2)
- EZH2 (enhancer of zeste 2 polycomb repressive complex 2 subunit)
- REST (RE1 silencing transcription factor)
